# abnormal sperm flagellum thickness

Organism: Mus musculus
Source: Mouse Genome Informatics, Mammalian Phenotype annotations of single-gene genotypes

any anomaly in the distance across the short axis of the whiplike posterior filiform portion of the spermatozoon that provides sperm motility

Genes whose perturbation gives this phenotype (4):
- Cfap43 (cilia and flagella associated protein 43): Cfap43<em1Fzh>/Cfap43<em1Fzh> PMID:28552195; Cfap43<em2Fzh>/Cfap43<em2Fzh> PMID:28552195
- Cfap65 (cilia and flagella associated protein 65): Cfap65<em1Yqt>/Cfap65<em1Yqt> PMID:34231842
- Dnah2 (dynein, axonemal, heavy chain 2): Dnah2<em1(IMPC)Tcp>/Dnah2<em1(IMPC)Tcp> PMID:33968937
- Lztfl1 (leucine zipper transcription factor-like 1): Lztfl1<tm1e(KOMP)Wtsi>/Lztfl1<tm1e(KOMP)Wtsi> PMID:34023333

Further genes annotated to more specific terms (10):
- Cfap61 (cilia and flagella associated protein 61)
- Septin4 (septin 4)
- Krt19 (keratin 19)
- Drc1 (dynein regulatory complex subunit 1)
- Dnaaf6rt (dynein axonemal assembly factor 6, retrotransposed)
- Ccdc183 (coiled-coil domain containing 183)
- Armc2 (armadillo repeat containing 2)
- Spag17 (sperm associated antigen 17)
- Slc26a8 (solute carrier family 26, member 8)
- Ccdc38 (coiled-coil domain containing 38)

Identifier: MP:0031351
Parent terms: is a abnormal sperm flagellum morphology
Child terms with annotated genes: thick sperm flagellum (6); thin sperm flagellum (5)
